microRNA: mmu-miR-5118
Species: Mus musculus
Database: DIANA-TarBase v9

Targets supported by HITS-CLIP (2):
- Sav1 (salvador family WW domain containing 1)
- Chd7 (chromodomain helicase DNA binding protein 7)
